Organism: Homo sapiens
Source: DIANA-TarBase v9 (part 2 of 2)

Targets supported by HITS-CLIP, PAR-CLIP, continued:
NARF, NAV1, NBL1, NCBP1, NCEH1, NCKAP1, NCLN, NCOA2, NCOA3, NCOA6, NCOA7, NCOR2, NDST1, NDUFS4, NDUFV2, NEK8, NEK9, NELFB, NEO1, NETO2, NF1, NFAT5, NFE2L1, NFIC, NFIX,
NFKB1, NFYB, NIBAN2, NIPA1, NIPBL, NME1, NMT1, NMT2, NOB1, NOL4L, NOLC1, NOP2, NOTCH2, NOVA1, NPAT, NPC1, NPEPPS, NR1D2, NR2C2, NR2F1, NR3C1, NRARP, NRBF2, NRBP1, NRP1,
NSD1, NSD2, NT5DC2, NT5E, NUCKS1, NUDT3, NUMA1, NUP153, NUP188, NUP205, NUP43, NUP50, NUP58, NXN, OAZ2, ODC1, OGDH, OGT, ORMDL1, OSBP, OSBPL10, OTUD1, OTUD7B, P3H4, PAFAH1B1,
PAFAH1B2, PAIP2, PALS1, PALS2, PANK3, PANX1, PANX2, PATL1, PAWR, PBXIP1, PC, PCBP1, PCF11, PCGF3, PCGF5, PCNA, PCNX1, PCYOX1, PDE4B, PDE4D, PDE7A, PDGFB, PDHA1, PDIK1L, PDLIM5,
PDS5A, PDS5B, PEA15, PELI1, PES1, PEX26, PEX5L, PGAP1, PGM1, PGM3, PGRMC1, PGRMC2, PHAX, PHC3, PHF12, PHF20L1, PHIP, PHLDA1, PHLDB2, PHLPP2, PIAS4, PIEZO1, PIGA, PIGG, PIK3R1,
PIP4P1, PITPNM2, PKD2, PKM, PLAA, PLAGL2, PLD2, PLEC, PLEKHH1, PLK2, PLOD2, PLRG1, PMPCB, PNISR, PNPLA6, PNRC1, PODXL, POLE, POLR1A, POLR1C, POLR1F, POLR3E, POM121, POMGNT2, POMT2,
POP7, POU2F1, POU3F2, PPIB, PPIP5K2, PPM1A, PPME1, PPP1CB, PPP1R10, PPP1R12A, PPP1R12B, PPP1R9B, PPP2R5D, PPP2R5E, PPP3CA, PPP4R1, PPP4R2, PPP4R3A, PPP5C, PPP6R2, PPP6R3, PRAG1, PREB, PREP, PRICKLE1,
PRKACA, PRKAR1B, PRKDC, PRPF3, PRPF8, PRRC2C, PRXL2C, PSAP, PSD3, PSEN1, PSKH1, PSMA3, PSMC2, PSMD1, PSMD10, PSMD11, PSMD13, PSMD2, PSMD4, PTBP1, PTEN, PTER, PTOV1, PTPN1, PTPN11,
PTPN23, PTPN4, PTPRF, PTPRG, PTPRJ, PTPRU, PUF60, PUM1, PUM2, PURA, PURB, PXDN, PXK, PXN, PYGB, PYGO2, QARS1, QKI, QSOX1, RAB11FIP2, RAB1B, RAB21, RAB22A, RAB5A, RAB5B,
RAB5C, RAB6A, RAB7A, RABGAP1, RAC1, RACGAP1, RAD21, RAD23B, RALGAPB, RALY, RANBP6, RANBP9, RAP2C, RAPGEF2, RAPGEF6, RASA1, RASD1, RAVER2, RB1CC1, RBBP4, RBBP6, RBM10, RBM18, RBM24, RBM25,
RBM27, RBM33, RBMS2, RC3H1, RC3H2, RCHY1, RCOR1, RDH10, RDH11, RDH13, RDX, REEP3, REL, RELA, RETREG3, REV1, REV3L, RFX7, RHNO1, RHOA, RHOB, RHOBTB2, RIF1, RIT1, RMND5A,
RMND5B, RNF10, RNF103, RNF11, RNF126, RNF139, RNF145, RNF157, RNF19A, RNF2, RNF213, RNF41, RNF44, RO60, ROCK2, ROGDI, RORA, RPAP1, RPF2, RPL11, RPN1, RPN2, RPRD2, RPS14, RPS5,
RPS6KA4, RPS6KA5, RRAGD, RRBP1, RREB1, RRM2, RRP12, RSBN1L, RSRP1, RTCA, RTCB, RTF1, RUBCN, RUNDC1, RUNX1T1, RUSC1, RUSC2, RWDD1, S100PBP, SACK1D, SACK1H, SACM1L, SACS, SALL2, SALL4,
SAMD8, SAP130, SAR1A, SASH1, SBF2, SBNO1, SBNO2, SC5D, SCAF11, SCAF4, SCAMP1, SCAMP4, SCAP, SCO1, SCP2, SDC4, SDCBP, SDHA, SDHAF2, SDHC, SEC16A, SEC22A, SEC24C, SEC61G, SECISBP2L,
SENP5, SEPTIN6, SEPTIN9, SERINC3, SERPINB9, SESN2, SETD2, SETD5, SEZ6L2, SF3B1, SF3B3, SFMBT1, SFT2D2, SGK1, SGMS1, SGTB, SH2B3, SH3PXD2A, SH3RF1, SHANK2, SHCBP1, SHMT2, SHROOM3, SIK1, SIN3A,
SIRT1, SIX4, SKA2, SKA3, SKI, SKIC2, SKIDA1, SLAIN1, SLC10A3, SLC16A7, SLC19A2, SLC25A3, SLC25A36, SLC25A46, SLC27A1, SLC2A1, SLC30A1, SLC35B2, SLC38A1, SLC38A2, SLC39A6, SLC41A1, SLC44A1, SLC4A7, SLC6A8,
SLC71A1, SLC7A1, SLC7A2, SLC7A5, SLIRP, SMAD2, SMAD5, SMARCA2, SMARCAD1, SMARCC2, SMARCD1, SMCR8, SMG1, SMG7, SMIM14, SMIM5, SMPD1, SMURF2, SMYD5, SNAP47, SNN, SNRNP200, SNTB2, SNX17, SNX27,
SNX30, SNX5, SNX6, SOCS3, SOCS4, SOCS5, SORL1, SOS1, SOS2, SOX4, SP1, SP3, SPAG9, SPART, SPEN, SPG11, SPIN1, SPRED1, SPRY4, SPRYD7, SPSB3, SPTAN1, SPTBN1, SPTBN2, SPTLC1,
SPTSSA, SPTSSB, SRC, SRCAP, SREBF1, SREBF2, SRGAP1, SRI, SRM, SRP68, SRP72, SRSF1, SRSF11, SRSF7, SS18, SSB, SSU72, STAMBP, STAT3, STAU1, STAU2, STBD1, STIM1, STIM2, STIP1,
STK4, STOM, STRN, STRN3, STT3B, STX6, STXBP5, SUDS3, SUPT20H, SUPT5H, SURF4, SVIL, SYNCRIP, SYNJ1, SYT4, SZT2, TAF4, TAGLN2, TAOK1, TARDBP, TARS1, TASOR2, TBC1D13, TBC1D15, TBCCD1,
TBCD, TBCEL, TBL1X, TBP, TCF12, TCP1, TCTN1, TEAD1, TENM1, TENT2, TENT5B, TES, TET2, TET3, TEX2, TGFB2, TGFBR2, TGFBRAP1, TGIF1, TGOLN2, THAP4, THBS1, THUMPD3, TIMM23, TIMM50,
TIMP2, TJAP1, TKT, TLE4, TLN1, TM4SF1, TM7SF3, TMCC1, TMED4, TMEM101, TMEM106B, TMEM109, TMEM11, TMEM127, TMEM170A, TMEM170B, TMEM178B, TMEM184C, TMEM201, TMEM245, TMEM267, TMEM43, TMEM50B, TMEM54, TMEM65,
TMOD3, TMPPE, TMSB10, TMSB4X, TMTC2, TNFRSF10B, TNFRSF11A, TNFRSF21, TNK2, TNKS, TNKS2, TNPO1, TNPO3, TNR, TNRC18, TNRC6B, TNRC6C, TOB1, TOB2, TOGARAM1, TOMM40, TOP2B, TOPORS, TPI1, TPRG1L,
TRAF7, TRAK1, TRAM1, TRAP1, TRIB1, TRIB3, TRIM2, TRIM28, TRIO, TRIOBP, TRIP12, TRIP13, TRMT13, TRPM7, TRPS1, TRRAP, TSC22D1, TSKU, TSPAN14, TTBK2, TTC19, TTC28, TTI1, TTLL12, TTPAL,
TTYH3, TUBA1B, TUBB4A, TUBB4B, TUBG1, TUBGCP4, TUFM, TULP4, TUT4, TXNRD1, UBALD2, UBE2E2, UBE2G1, UBE2H, UBE2K, UBE2Z, UBE3A, UBE3C, UBE4A, UBN2, UBQLN1, UBQLN2, UBR1, UBR3, UBR4,
UBTF, UBXN2B, UEVLD, UNC13A, UNC13B, UNKL, UQCRB, UQCRFS1, URB2, USP13, USP15, USP28, USP3, USP31, USP32, USP34, USP46, USP9X, UTP3, VANGL1, VEZF1, VIRMA, VLDLR, VMP1, VPS11,
VPS35, VPS4B, VPS50, VSIG10, VTI1B, VWA1, WAC, WARS1, WASL, WBP11, WDCP, WDR1, WDR19, WDR20, WDR26, WDR3, WDR6, WDR73, WDR75, WDTC1, WEE1, WFS1, WIPF2, WIPI2, WNK1,
WNK2, WSB2, WTAP, WWC1, XPO4, XPO5, XPO6, XPR1, XRCC5, XRN1, YARS1, YES1, YIF1A, YIPF4, YKT6, YOD1, YTHDF2, YWHAE, YWHAH, ZBED4, ZBED6, ZBTB18, ZBTB33, ZBTB37, ZBTB4,
ZBTB7A, ZBTB8A, ZC3H12C, ZC3H14, ZC3HC1, ZCCHC14, ZCCHC24, ZCCHC4, ZDHHC20, ZDHHC6, ZFAND5, ZFAT, ZFC3H1, ZFHX3, ZFHX4, ZFP91, ZFR, ZFX, ZFYVE9, ZHX1, ZKSCAN1, ZMIZ1, ZMYM4, ZNF106, ZNF12,
ZNF142, ZNF148, ZNF207, ZNF24, ZNF274, ZNF281, ZNF292, ZNF451, ZNF462, ZNF512B, ZNF562, ZNF592, ZNF618, ZNF644, ZNF704, ZNF740, ZNF778, ZNF821, ZNRF2, ZRANB1, ZRANB2, ZSCAN25, ZXDC, ZZEF1

Targets supported by HITS-CLIP, PAR-CLIP, qCLASH (3):
- EXOC5 (exocyst complex component 5)
- KLF6 (KLF transcription factor 6)
- GGNBP2 (gametogenetin binding protein 2)

Targets supported by HITS-CLIP, qCLASH (3):
PHAF1, CRIM1, KLF4

Targets supported by Microarrays (210):
DTYMK, SSR3, CCDC152, PDSS1, ABCD3, TMEM165, SMARCA1, RFX3, CRIPT, ACACB, ADAMTS4, TUBA8, MARCHF2, PCDHGB7, ROBO1, KLF17, CCNC, UTS2, FOXQ1, NXPE3, ROPN1L, LPL, CCDC197, PROKR2, SLC32A1,
MT4, FAM81A, YPEL4, ELF3, CCL17, ST6GALNAC5, DNAAF6, INHBA, MUC13, NLGN4X, TMPRSS11A, HAVCR1, RHOV, CA10, EPM2A, ATP10B, LCN9, KHDRBS2, CDKN1C, PSG5, FLOT2, GTF2H1, ANXA4, SLCO4C1, DDHD2,
MEP1B, KCNQ1, MATN3, ZBED2, ANO2, DRC9, LRRC32, SELENOF, PCDHA4, MCM10, MYOM1, PSG9, HMGB3, INSL4, PSCA, PPP3R1, GPR143, GBP3, FSCB, TUBAL3, CPA3, KDM1B, FOXN4, IZUMO2, BIK,
KLRK1, RNF182, TEX30, PKP1, PNPLA2, CRISP1, OR1A1, CLSPN-AS1, DMRT2, TOM1L2, RTL3, FYB2, SLC22A3, MREG, CCL11, PPP1R3A, PDZK1, BTNL3, FCAR, AK4, LACRT, KRTAP9-4, RHAG, RPIA, PLXDC2,
FXYD2, LCA5, CCL19, KCNJ6, PTGER2, CCDC92, ABCB7, AGTR2, TSPAN10, SPZ1, TMEM47, KRT17, SAG, AVPI1, GPSM2, USP48, IL21R, REDIC1, MFSD6, DIO3, TGM7, ADAM33, ENPP6, MYF5, BBOF1,
TP53, SPINT4, ZPLD1, PCDHA7, GDNF, FA2H, PIK3CG, TBC1D2, DNAH3, ALDH3B2, DLX6, UHRF1, HRH4, LHCGR, ALPI, ZDHHC15, NDN, USP33, GTSF1L, BPGM, CD300LD-AS1, GSTCD, PDE2A, ABCA13, MIR99AHG,
ITPK1, APBA2, CDH20, RASSF6, SIRT7, CALN1, SLC25A18, KCTD14, HEMGN, CAPN13, GDF9, KCNJ16, KLRC1, GPHB5, IL13RA2, SANBR, ERICH5, TRMT2B, STS, ASPHD1, STRCP1, ANKUB1, NCKAP5, POU4F3, NASP,
RNF150, TRDN, NOX4, SNAI2, NCS1, TKTL2, SUMF1, ADAMTS6, IFT38, SERAC1, BAX, CIDEA, LRP4, CTHRC1, VEPH1, IGFBPL1, YPEL1, TMEM14A, DIPK2A, STRIP2, DPT, CASP9, PSG2, CXCL5, IGSF10,
CCL28, BCORP1, SLC6A19, LOXL1, ASB13, TPGS2, TMEM266, LIPC, TPTE2, STEAP4

Targets supported by Microarrays, PAR-CLIP (63):
- RAPH1 (Ras association (RalGDS/AF-6) and pleckstrin homology domains 1)
- MTMR1 (myotubularin related protein 1)
- FETUB (fetuin B)
- ACKR3 (atypical chemokine receptor 3)
- FAM234A (family with sequence similarity 234 member A)
- KLC2 (kinesin light chain 2)
- MECP2 (methyl-CpG binding protein 2)
- DAZAP2 (DAZ associated protein 2)
- RAB40B (RAB40B, member RAS oncogene family)
- HEY2 (hes related family bHLH transcription factor with YRPW motif 2)
- LAMC2 (laminin subunit gamma 2)
- ADGRL2 (adhesion G protein-coupled receptor L2)
- BPNT1 (3'(2'), 5'-bisphosphate nucleotidase 1)
- VPS37A (VPS37A subunit of ESCRT-I)
- ZCCHC2 (zinc finger CCHC-type containing 2)
- NOL10 (nucleolar protein 10)
- EYA4 (EYA transcriptional coactivator and phosphatase 4)
- SLC39A7 (solute carrier family 39 member 7)
- PDIA3 (protein disulfide isomerase family A member 3)
- PLEKHB2 (pleckstrin homology domain containing B2)
- CAV2 (caveolin 2)
- RUNX3 (RUNX family transcription factor 3)
- CLSPN (claspin)
- CFL2 (cofilin 2)
- TRMT1L (tRNA methyltransferase 1L)
- MEX3C (mex-3 RNA binding family member C)
- LRP5 (LDL receptor related protein 5)
- HLA-A (major histocompatibility complex, class I, A)
- EPPK1 (epiplakin 1)
- CPM (carboxypeptidase M)
- SLC39A3 (solute carrier family 39 member 3)
- IKBIP (IKBKB interacting protein)
- RTN3 (reticulon 3)
- NTN1 (netrin 1)
- MCM4 (minichromosome maintenance complex component 4)
- KLHL12 (kelch like family member 12)
- CYB5R4 (cytochrome b5 reductase 4)
- MOSPD1 (motile sperm domain containing 1)
- DCK (deoxycytidine kinase)
- C1GALT1 (core 1 synthase, glycoprotein-N-acetylgalactosamine 3-beta-galactosyltransferase 1)
- HMOX1 (heme oxygenase 1)
- MTA2 (metastasis associated 1 family member 2)
- ATP7A (ATPase copper transporting alpha)
- DENND2D (DENN domain containing 2D)
- DSG1 (desmoglein 1)
- DNAJB4 (DnaJ heat shock protein family (Hsp40) member B4)
- SLC16A6 (solute carrier family 16 member 6)
- RHOF (ras homolog family member F, filopodia associated)
- KIF2C (kinesin family member 2C)
- LEPROTL1 (leptin receptor overlapping transcript like 1)
- RALBP1 (ralA binding protein 1)
- BCL11A (BCL11 transcription factor A)
- ARL6IP1 (ARL6 interacting reticulophagy regulator 1)
- B4GALT5 (beta-1,4-galactosyltransferase 5)
- GLRX5 (glutaredoxin 5)
- SNRPD1 (small nuclear ribonucleoprotein D1 polypeptide)
- AGO1 (argonaute RISC component 1)
- RTN4 (reticulon 4)
- CPNE5 (copine 5)
- NEURL1B (neuralized E3 ubiquitin protein ligase 1B)
- MMD (monocyte to macrophage differentiation associated)
- FOXF2 (forkhead box F2)
- SCIN (scinderin)

Targets supported by PAR-CLIP (2082):
AARS1, ABCA12, ABCA2, ABCC3, ABHD14B, ABHD17B, ABHD5, ABHD8, ABI2, ABLIM1, ABRAXAS2, ACBD3, ACBD5, ACBD6, ACE, ACLY, ACP6, ACSL3, ACTG1, ACTL6B, ACTN4, ACTR2, ADA, ADAM15, ADAMTS10,
ADAMTS14, ADAMTS7, ADAP1, ADAR, ADCK2, ADCY1, ADCY3, ADD1, ADGRE5, ADGRG1, ADGRL1, ADH5, ADM2, ADORA2B, ADSS2, AFG3L2, AGPAT5, AGRN, AHCY, AHNAK, AHNAK2, AHR, AK2, AKAP12, AKAP17A,
AKIRIN1, AKNA, AKR1A1, AKT1S1, ALDH2, ALDH3A2, ALDH3B1, ALDH9A1, ALDOC, ALG11, ALG2, ALLC, ALPK3, AMD1, AMH, AMMECR1, AMMECR1L, AMPD3, ANAPC16, ANAPC5, ANKH, ANKHD1-EIF4EBP3, ANKRD10, ANKRD11, ANKRD13B,
ANKRD13C, ANKRD13D, ANKRD40, ANP32A, ANTXR1, ANXA6, AOC2, AP1B1, AP1G2, AP1M1, AP1S2, AP3S2, AP5M1, APMAP, APP, APTX, ARAP3, ARF1, ARF5, ARF6, ARFGAP1, ARHGAP11A, ARHGAP11B, ARHGAP19, ARHGAP23,
ARHGAP29, ARHGAP39, ARHGDIA, ARHGEF18, ARHGEF26, ARHGEF7, ARID3A, ARIH2, ARL1, ARL2, ARL8A, ARLN, ARMC6, ARPC5, ARPIN, ARRB2, ARRDC2, ARTN, ASAH1, ASB11, ASB6, ASCC2, ASCC3, ASF1A, ASF1B,
ASNSD1, ATAD2, ATF4, ATF5, ATF6, ATF6B, ATG101, ATG16L1, ATG4D, ATIC, ATMIN, ATN1, ATOSA, ATOSB, ATP13A3, ATP1A1, ATP1A3, ATP2C1, ATP5F1A, ATP5F1B, ATP5ME, ATP5MJ, ATP5PD, ATP6V0E1, ATP6V1D,
ATP6V1E1, ATP8B1, ATPAF1, ATXN3, ATXN7L3, ATXN7L3B, AUP1, B3GALNT2, B3GNT5, B4GALNT4, B4GALT2, BABAM1, BACH2, BAG1, BAG3, BAG6, BAP1, BASP1, BATF3, BAZ1B, BCAM, BCAR3, BCAT2, BCHE, BCKDK,
BCL10, BCL2L1, BCL9, BCOR, BCORL1, BEND3, BHLHE22, BHLHE40, BICD2, BICDL1, BICRA, BIN3, BLCAP, BLOC1S4, BLZF1, BMP1, BMP8B, BNIP3, BNIP5, BNIPL, BOD1L2, BRD3, BRD7, BRD8, BRK1,
BRSK1, BTBD1, BUB1B, BUD23, BUD31, BZW1, C11orf24, C12orf75, C15orf61, C17orf75, C19orf12, C19orf25, C19orf48P, C19orf53, C1orf232, C1orf52, C3orf38, C4orf33, C5orf15, C6orf136, C8orf33, C8orf76, C8orf88, CACNG4, CALM2,
CALU, CAMSAP1, CAMSAP3, CAPN15, CAPN2, CAPRIN2, CARS1, CASC3, CASP3, CASP8, CASP8AP2, CAST, CAT, CATSPERG, CAVIN1, CBLN3, CBR1, CBX2, CBX3, CBX7, CCAR2, CCDC107, CCDC116, CCDC120, CCDC124,
CCDC14, CCDC47, CCDC71L, CCDC85B, CCDC88C, CCDC9, CCDC97, CCN1, CCNA2, CCNB1, CCNB1IP1, CCNF, CCNG1, CCNG2, CCNH, CCSAP, CCT2, CCT3, CCZ1B, CD101, CD109, CD151, CD274, CD276, CD2BP2,
CD44, CD46, CD48, CD59, CD69, CD83, CDADC1, CDC25A, CDC25B, CDC73, CDCA2, CDCA3, CDCA5, CDCP1, CDH2, CDH6, CDIP1, CDK2AP2, CDK3, CDK4, CDK5RAP3, CDK6, CDK8, CDKL3, CDKL5,
CDKN1B, CDKN2B, CDKN2C, CDR2L, CDT1, CEBPB, CELF2, CELF3, CELSR1, CELSR3, CENPH, CENPO, CENPS-CORT, CENPV, CEP164, CEP170B, CEP44, CEP55, CEP85, CEP85L, CEPT1, CERS5, CES2, CFAP410, CFAP97,
CFHR5, CFLAR, CGGBP1, CHD3, CHEK2, CHERP, CHMP7, CHPF, CHST10, CHURC1, CIC, CIP2A, CISD2, CKAP2L, CLDN11, CLDN4, CLDN7, CLINT1, CLK1, CLMN, CLN6, CLSTN1, CLTA, CLUH, CMPK1,
CMSS1, CMTM7, CMTR2, CNDP2, CNIH4, CNKSR1, CNN2, CNNM3, CNNM4, CNOT9, CNP, CNPPD1, CNTNAP1, COA5, COBL, COBLL1, COL12A1, COL6A1, COL6A2, COL9A2, COPG1, COPS4, COPS5, COPS6, COPS7A,
COPZ1, COQ8A, COQ9, CORO1B, CORO1C, COX15, CPPED1, CPSF2, CPT1A, CPT2, CRAMP1, CRAT, CREBBP, CREBZF, CRKL, CRLF1, CRTC2, CRYBG3, CRYZL1, CSF3, CSK, CSMD1, CSNK1G3, CSRNP1, CSRNP2,
CST3, CTBP1, CTDSPL, CTNNA1, CTPS1, CTSC, CTTNBP2NL, CTU1, CX3CL1, CXCL8, CXXC1, CYB561, CYC1, CYFIP1, CYP1B1, CYP2U1, CYP51A1, CYP7B1, CYSTM1, CYTH3, CZIB, DAB2, DAB2IP, DAP3, DAXX,
DAZAP1, DCAF17, DCAF7, DCP1A, DCTN6, DCUN1D4, DDAH2, DDIAS, DDIT4, DDN, DDX10, DDX21, DDX23, DDX24, DDX39A, DDX3X, DDX41, DDX47, DDX49, DDX51, DDX54, DDX56, DENR, DEPDC1, DESI2,
DFFA, DHCR7, DIAPH1, DIP2A, DKC1, DLAT, DLL3, DLL4, DMTN, DNAAF3, DNAH17, DNAJB1, DNAJB11, DNAJC15, DNAJC16, DNAJC5G, DNASE1L1, DNHD1, DNMT3A, DNPEP, DOLPP1, DOT1L, DPP7, DRAP1, DSC3,
DSP, DTL, DTNBP1, DTWD2, DUSP11, DUSP14, DUSP2, DUSP23, DUSP3, DUSP8, DVL1, DYNLRB1, E2F2, E2F8, ECE1, ECHDC1, EDC4, EDEM1, EDRF1, EEF1A1, EEF1A2, EEF1B2, EEF1D, EFNA1, EGLN1,
EHBP1L1, EHMT2, EI24, EIF2B2, EIF3D, EIF3F, EIF3H, EIF3I, EIF4A1, EIF4E2, EIF4G1, EIF4H, ELF4, ELFN2, ELK3, ELL2, ELMO1, ELOC, ELP3, ELP6, EMB, EMC10, ENOSF1, ENSG00000173867, ENSG00000250644,
ENSG00000251357, ENSG00000254692, ENSG00000255730, ENSG00000260836, ENSG00000282988, ENSG00000284292, ENSG00000286268, EOGT, EPCAM, EPHA2, EPHB4, EPM2AIP1, ERAL1, ERAP1, ERBB3, ERBIN, ERCC2, ERCC3, ERCC4, EREG, ERG28, ERO1B, ERP29, ERVK3-1, ESRRA,
ETFA, ETFRF1, ETV3, EVI5L, EXD2, EXOC6, EXOSC2, EXPH5, EXT1, EZR, F11R, FADD, FADS2, FAM110C, FAM111A, FAM111B, FAM13A, FAM171A1, FAM193A, FAM219B, FAM32A, FAM43A, FAM53C, FANCD2, FANCM,
FARSA, FARSB, FASTKD4, FAT2, FBL, FBN3, FBRSL1, FBXL14, FBXL15, FBXL16, FBXL17, FBXL18, FBXL19, FBXO10, FBXO11, FBXO33, FBXO46, FBXW5, FBXW7, FBXW8, FCGBP, FCHSD1, FCMR, FDXACB1, FECH,
FERMT3, FGF13, FGFR3, FH, FHIP2B, FICD, FIGN, FIGNL1, FIRRM, FIZ1, FKBP4, FKBP8, FLCN, FLNC, FMNL3, FNIP1, FOS, FOXN2, FOXO3, FOXRED1, FRG1, FUCA1, FUCA2, FUNDC1, FURIN,
FXR1, FYCO1, FYTTD1, FZD2, FZD8, GAA, GABARAPL1, GABPB2, GABRQ, GAS2L3, GATA2, GATAD2A, GATD1, GCC1, GCLC, GCLM, GDF11, GDI1, GDPD1, GEMIN4, GEMIN7, GGA3, GHITM, GINS4, GIT1,
GIT2, GJA4, GJB3, GK5, GLA, GLRX2, GLTP, GLUD1, GLUL, GLYR1, GMNN, GNA11, GNAI2, GNAS, GNB1L, GNG12, GNL3L, GNPAT, GOLGB1, GOLM1, GOLPH3L, GOLT1B, GON4L, GPAT2, GPC6,
GPN1, GPR108, GPR15, GPR153, GPR157, GPR174, GPR176, GPR27, GPR3, GRAMD4, GRB2, GRHPR, GRIN2D, GRIPAP1, GRK2, GRK6, GRPEL1, GSDMD, GSE1, GSKIP, GSPT1, GSR, GSTP1, GTF2A1, GTF2F1,
GTPBP1, GTPBP8, GTSE1, H1-4, H2AZ1, H2AZ2, H2BC17, H2BC21, H2BC26, H2BC5, H2BC7, H3-3B, H3C10, H6PD, HAUS2, HBS1L, HCFC1R1, HCFC2, HCN2, HDAC11, HDAC7, HDAC8, HDGF, HDLBP, HELZ2,
HERC6, HERPUD1, HGH1, HHEX, HIC2, HIST1H3B, HLA-B, HLA-DRA, HLA-DRB5, HM13, HMGA1, HMGCR, HMGXB4, HNF4G, HNRNPA0, HNRNPA1, HNRNPA2B1, HNRNPA3, HNRNPF, HNRNPK, HNRNPLL, HNRNPU, HOXA1, HOXA6, HOXA7,
HPCAL4, HPS6, HS1BP3, HSD11B2, HSH2D, HSP90AA1, HSP90AB1, HSP90B1, HSPA13, HSPA4, HSPA5, HSPA8, HSPBAP1, HSPBP1, HSPD1, HUS1, HYOU1, IDH1, IFFO2, IFI30, IFI44, IFRD2, IFT57, IGBP1, IGF1,
IGF1R, IGF2, IGFBP2, IGFBP3, IGLL5, IGSF3, IKZF2, IL1RAP, IL7, ILRUN, IMMT, IMP4, IMPA1, IMPDH1, INCENP, INF2, INO80, INPP4A, INPP5E, INTS14, IPCEF1, IQGAP3, IQSEC1, IQSEC2, IRAK2,
IRF1, IRF2, IRF4, IRF8, IRS1, ISCU, IST1, ITGA3, ITPRID2, JAG2, JCAD, JMJD1C, JMJD4, JMJD6, JMJD8, JUN, JUP, KAT2A, KAT2B, KAT8, KAZN, KBTBD8, KCNAB2, KCNAB3, KCNB2,
KCNH2, KCNK3, KCTD19, KCTD2, KDELR1, KDM4B, KDM5C, KIAA1217, KIAA2013, KIF18B, KIF1C, KIF20A, KIF26A, KIF3A, KIF3B, KIRREL1, KLC1, KLF10, KLF13, KLF16, KLF9, KLHDC4, KLHDC7B, KLHL20, KLHL21,
KLHL26, KLHL28, KLHL42, KLLN, KMT2E, KMT5B, KNL1, KPNA1, KPNA2, KRR1, KRT18, KRT19, KRT80, KSR1, L3MBTL2, L3MBTL3, LAD1, LAMA3, LAMB3, LAMP3, LARP1, LARS2, LAS1L, LATS2, LDAH,
LDHA, LDOC1, LEF1, LEFTY1, LEFTY2, LENG8, LETMD1, LGALS3, LIF, LIG4, LIMCH1, LIMD1, LIMD2, LIMK1, LIN28B, LINS1, LIX1L, LLGL2, LMAN2, LMBRD1, LMNB2, LMO3, LMTK2, LOC114841035, LRATD1,
LRCH4, LRIF1, LRP3, LRRC20, LRRC4, LRRC42, LRRC47, LRRC8D, LSM14B, LSM4, LTA4H, LTBP4, LUC7L2, LUZP1, LXN, LY6E, LYL1, LYPLA1, LYRM2, M6PR, MACROD2, MAFB, MAFG, MAGEA1, MAGEB2,
MAGOH, MALSU1, MAMDC4, MANF, MAP2K4, MAP2K6, MAP3K11, MAP3K6, MAP4K1, MAP7, MAP7D1, MAP7D2, MAPK1, MAPK1IP1L, MAPK3, MAPK7, MARCHF8, MARF1, MARK3, MARVELD2, MARVELD3, MAST3, MAX, MB21D2, MBD1,
MBD6, MBOAT7, MBTPS1, MC1R, MCL1, MCM2, MCM5, MCOLN3, MDFIC, MDH1, MDM2, MEA1, MED1, MED16, MED24, MEFV, MEGF8, MEIOSIN, METAP1, METAP2, METRN, METTL16, METTL23, METTL2A, METTL2B,
METTL3, MFAP1, MFAP3, MFSD12, MFSD8, MGA, MGAT4B, MGRN1, MGST1, MICAL2, MICAL3, MICOS10, MID1, MIEF2, MINDY1, MINDY4, MKLN1, MKNK2, MKRN2, MKRN3, MLF2, MLST8, MMP15, MNX1, MOAP1,
MON1A, MPDU1, MPPE1, MPPED1, MPRIP, MR1, MRGBP, MRPL13, MRPL32, MRPL37, MRPL42, MRPL51, MRPS11, MRPS28, MRPS30, MRPS7, MRRF, MS4A1, MSC, MSI1, MSL1, MSLN, MSN, MT-CO3, MTA1,
MTCL1, MTSS2, MUC1, MUC5AC, MUC5B, MVB12B, MVD, MXD1, MXD3, MYADM, MYBBP1A, MYBL2, MYCBP, MYCN, MYD88, MYH11, MYL12B, MYL6B, MYO1C, MYO5B, MYO9B, MYOF, NABP1, NACC1, NAP1L4,
NAV3, NAXE, NCAPD3, NCAPH, NCBP2AS2, NCF2, NCKAP1L, NCKAP5L, NDC1, NDEL1, NDRG1, NDST2, NDUFA5, NDUFAF4, NDUFB10, NDUFC2, NDUFS2, NDUFV1, NDUFV3, NECTIN1, NEDD8, NEK2, NEK6, NEK7, NELFCD,
NEU1, NF2, NFATC1, NFIB, NFKB2, NFKBIB, NFKBID, NFRKB, NFU1, NFXL1, NFYC, NHERF1, NHERF2, NHLRC2, NHSL3, NIFK, NIM1K, NIPSNAP2, NKAPD1, NKIRAS1, NKIRAS2, NKRF, NKTR, NKX3-2, NLE1,
NLGN2, NMD3, NMI, NMRAL1, NMU, NOC2L, NOL6, NOSIP, NOTCH1, NOTCH4, NPAS2, NPDC1, NPM1, NPW, NR4A2, NR5A1, NR6A1, NRBP2, NRDE2, NRF1, NRM, NSD3, NSDHL, NSL1, NT5C3B,
NT5DC3, NTAQ1, NTS, NUAK2, NUCB1, NUCLEOLIN, NUDCD1, NUDCD2, NUDT18, NUDT5, NUFIP2, NUMB, NUP210, NUP214, NUP42, NUP62, NUP88, NUP98, OASL, OCLN, OGFOD3, OGFR, OGFRL1, OLFM1, OLFML2A,
OR1B1, ORC3, OS9, OSBPL1A, OSBPL3, OTUD3, OTUD4, OTUD5, OTUD7A, OXA1L, OXCT1, P2RY13, P2RY6, P3H1, P3H2, P4HB, PA2G4, PABPC1, PACC1, PACRGL, PACSIN2, PAIP2B, PAK2, PAPOLA, PAQR4,
PAQR7, PARD6B, PARG, PARP1, PARPBP, PASK, PATJ, PAX5, PAXBP1, PAXIP1, PCDHA10, PCDHA5, PCDHA9, PCDHGA10, PCDHGB6, PCGF2, PCID2, PCIF1, PCLAF, PCNT, PCNX2, PCNX3, PCNX4, PCOLCE, PCSK9,
PDCD6, PDCL, PDE12, PDE7B, PDK3, PDP1, PDPR, PDRG1, PDXK, PDZD11, PEBP1, PEF1, PEG10, PELI3, PER1, PEX6, PFAS, PFDN1, PFDN2, PFN1, PFN2, PGAM5, PGGT1B, PGS1, PHB2,
PHF10, PHF11, PHF13, PHRF1, PHTF2, PHYKPL, PIAS2, PIAS3, PIDD1, PIERCE2, PIGM, PIGN, PIGT, PIK3C2A, PIM2, PIM3, PIP4K2A, PIP4K2C, PITPNA, PITPNB, PITPNM1, PITPNM3, PITX1, PKMYT1, PKN1,
PKP3, PLA2G6, PLAG1, PLAU, PLCB3, PLCG1, PLCXD1, PLCXD2, PLD3, PLEK, PLEK2, PLEKHA3, PLIN2, PLK1, PLK3, PLP2, PLPBP, PLPP2, PLPP3, PLSCR3, PLXNA1, PLXNB1, PLXNB2, PLXNC1, PMEPA1,
PMM2, PMPCA, PNRC2, POFUT3, POGZ, POLD1, POLDIP2, POLDIP3, POLG, POLR2A, POLR2B, POLR2F, POLR3C, POLR3H, POLRMT, POM121C, POMT1, PON2, POP1, POPDC2, PPA2, PPARD, PPAT, PPFIA3, PPFIBP1,
PPHLN1, PPIF, PPL, PPM1B, PPM1F, PPM1G, PPM1H, PPP1CC, PPP1R13L, PPP1R15B, PPP1R3D, PPP1R3E, PPP2CA, PPP2R2A, PPP2R5B, PPTC7, PRC1, PRCP, PRDM1, PRDM11, PRDM2, PRDX1, PRDX4, PRKAB2, PRKAG1,
PRKCD, PRMT1, PRMT2IP, PRPF19, PRPF40B, PRPF6, PRR12, PRR14, PRR16, PRR19, PRR3, PRR7, PRRC1, PRRC2A, PRRG4, PRSS23, PRSS8, PSMA4, PSMB2, PSMB3, PSMB4, PSMB5, PSMB6, PSMC3, PSMC4,
PSMC5, PSMD12, PSMD14, PSMD6, PSMD7, PSME2, PTGES3, PTGR2, PTGR3, PTGS2, PTK2, PTK7, PTMA, PTMS, PTPA, PTPMT1, PTPN14, PTPN3, PTPRN, PTPRS, PTRHD1, PTTG1IP, PVR, PWP1, PXYLP1,
PYCR2, PYROXD1, R3HDM4, RAB11B, RAB14, RAB24, RAB30, RAB39B, RAB3IL1, RAB8A, RABEP1, RABGAP1L, RABGEF1, RABGGTB, RAC2, RACK1, RAD51C, RAD51D, RAD54L2, RAD9A, RAET1L, RAI1, RALGAPA1, RALYL, RAMAC,
RAN, RANBP17, RANGAP1, RAP1B, RAP1GAP, RAP2A, RAPGEF1, RARG, RASSF3, RASSF8, RASSF9, RBBP5, RBBP8, RBCK1, RBM12, RBM12B, RBM19, RBM23, RBM26, RBM3, RBM38, RBM39, RBM4, RBM42, RBMX2,
RCAN3, RCBTB1, RCC1, RCC2, RCN2, RCSD1, RECK, RECQL, RECQL4, REEP4, REEP5, REPIN1, RETSAT, REXO1, RFC5, RFFL, RGL2, RGP1, RGS1, RGS17, RGS3, RHBDD3, RIMOC1, RIOK1, RIPK1,
RIPK4, RIPOR1, RLIM, RNASEH1, RNASEK, RNASEK-C17orf49, RND3, RNF122, RNF141, RNF167, RNF169, RNF170, RNF185, RNF187, RNF24, RNF26, RNF38, RNF40, RNF6, RNMT, RNPEP, RNPS1, RORB, RPA2, RPF1,
RPL10A, RPL13, RPL14, RPL18, RPL23A, RPL29, RPL3, RPL31, RPL32, RPL37A, RPL4, RPL7L1, RPP40, RPRD1A, RPRD1B, RPS19, RPS2, RPS20, RPS25, RPS3, RPS4X, RPS6, RPS6KA3, RPS6KB2, RPUSD1,
RPUSD4, RRAS, RRP1B, RRP9, RSL24D1, RTF2, RTKN, RTL10, RUNX1, RUVBL1, RXFP1, RXRB, RXYLT1, RYBP, S100A14, S100A6, S1PR2, SACK1A, SALL1, SALL3, SAMD4B, SAR1B, SART3, SAT1, SATB1,
SATB2, SBF1, SBK1, SCAF1, SCARB1, SCD, SCIMP, SCRIB, SCRN1, SCYL1, SDC1, SDE2, SDF2, SDF4, SDR42E1, SEC14L4, SEC23A, SEC61A1, SEL1L, SEL1L3, SELENOK, SELENOM, SELENON, SELPLG, SEM1,
SEMA3F, SEMA4B, SEMA4D, SEMA7A, SENP2, SENP3, SEPHS1, SEPTIN2, SET, SETD4, SETD6, SETD7, SETX, SF1, SF3A1, SF3A2, SF3B4, SFI1, SGCA, SGPL1, SGPP1, SGSM3, SGTA, SH3BGRL3, SH3BP5L,
SH3TC1, SHISA5, SHOC2, SIAH1, SIGMAR1, SIMC1, SIN3B, SINHCAF, SIPA1, SKIC3, SKP1, SLA, SLBP, SLC16A1, SLC16A10, SLC16A5, SLC17A5, SLC24A3, SLC25A1, SLC25A10, SLC25A20, SLC25A23, SLC25A25, SLC25A28, SLC25A32,
SLC25A33, SLC25A37, SLC25A42, SLC25A44, SLC25A5, SLC27A3, SLC27A4, SLC29A1, SLC30A7, SLC33A1, SLC35E1, SLC37A4, SLC38A12, SLC38A7, SLC39A1, SLC39A10, SLC39A14, SLC41A3, SLC44A2, SLC45A3, SLC45A4, SLC4A1AP, SLC4A2, SLC52A2, SLC61A1,
SLC71A3P, SLCO3A1, SMAD3, SMAP2, SMARCA4, SMARCA5, SMARCC1, SMARCE1, SMC1A, SMG5, SMG9, SMIM12, SMN1, SMN2, SMO, SMU1, SMUG1, SNAPC2, SNHG32, SNRNP27, SNU13, SNX11, SNX13, SNX15, SNX7,
SNX8, SOAT1, SOCS6, SON, SORBS3, SPATA2, SPATA22, SPATS2, SPECC1, SPHK2, SPIN4, SPINDOC, SPINT1, SPINT2, SPN, SPPL3, SPR, SPRED2, SPRTN, SPRYD4, SQLE, SQSTM1, SRGAP2, SRP14, SRP54,
SRPRA, SRRM1, SRRM2, SRRT, SSBP3, SSBP4, SSH1, SSH2, SSR1, SSR4, ST3GAL4, STAG1, STAG2, STARD13, STEAP2, STK11, STK11IP, STK17B, STK25, STK3, STK35, STK38L, STK40, STMN1, STMN3,
STMP1, STRN4, STX11, STX12, STX16, STX17, STX4, SUB1, SUGP2, SUN2, SUPT16H, SUPT6H, SURF2, SUSD6, SUV39H1, SUZ12, SWAP70, SYMPK, SYNPO, SYPL1, SYT7, SYVN1, SZRD1, TAB1, TADA1,
TADA2A, TADA3, TAF1, TAF1B, TAF2, TAF6, TAF8, TAF9, TALDO1, TAOK2, TAOK3, TAP1, TAP2, TBC1D10B, TBC1D16, TBC1D22B, TBC1D24, TBC1D8, TBCC, TBKBP1, TBX19, TBX20, TBX5, TCAP, TCERG1,
TCF20, TCF4, TCIM, TCN2, TDG, TEAD3, TECPR2, TEDC2, TENT5A, TERF2, TERF2IP, TESK1, TET1, TFAM, TFB2M, TFEB, TFPI, TFR2, TFRC, TGFBR1, TGFBR3, TGM2, THAP1, THAP11, THOC3,
THOC7, THOP1, THRA, THUMPD1, TIAL1, TIAM2, TICRR, TIMELESS, TIMM17B, TIMM8A, TIPIN, TIPRL, TIRAP, TJP2, TK1, TK2, TKFC, TLCD3A, TLE2, TLE3, TLL2, TM2D2, TMBIM1, TMBIM6, TMED1,
TMED10, TMED5, TMEM107, TMEM123, TMEM126A, TMEM132A, TMEM167B, TMEM179B, TMEM18, TMEM184A, TMEM184B, TMEM185B, TMEM200A, TMEM203, TMEM242, TMEM63A, TMEM68, TMEM9, TMEM92, TMF1, TMLHE, TMPO, TMPRSS2, TMTC3, TMUB1,
TNC, TNF, TNFAIP2, TNFAIP8, TNFRSF6B, TNFRSF8, TNFSF12-TNFSF13, TNFSF4, TNIP1, TNIP2, TNPO2, TOMM6, TOMM7, TOP3B, TOR1A, TOR1AIP2, TOR1B, TP53BP2, TPD52L2, TPM1, TPPP, TPRN, TPT1, TPX2, TRA2B,
TRAF4, TRAPPC1, TRAPPC2B, TRIM25, TRIM35, TRIM38, TRIM4, TRIM41, TRIM59, TRIP10, TRIP6, TRMT1, TRMT10C, TRMT61A, TRNP1, TRUB1, TRUB2, TSC1, TSEN34, TSG101, TSHZ3, TSLIG3A, TSNARE1, TSPAN12, TSPYL1,
TSR2, TSSC4, TTC21B, TTC33, TTI2, TTK, TTLL11, TUBA1C, TUBA4A, TUBB, TUBB6, TUBGCP2, TWF1, TWSG1, TXLNA, TXNDC12, TYW3, UBA1, UBAC2, UBAP2, UBASH3B, UBC, UBE2A, UBE2D2, UBE2D3,
UBE2E3, UBE2F, UBE2G2, UBE2L3, UBE2V2, UBFD1, UBN1, UCHL3, UCHL5, ULK1, UMPS, UNC119B, UNC50, UNK, UPP2, UQCRH, URI1, UROD, USF1, USF3, USO1, USP1, USP19, USP22, USP36,
USP37, USP39, USP4, USP40, USP44, USP49, USP5, UTP20, UTP25, UXT, VAC14, VAMP8, VARS1, VARS2, VCF2, VCP, VCPIP1, VEGFA, VKORC1, VKORC1L1, VPS25, VPS37B, VPS37C, VPS54, VPS72,
VPS8, WASF1, WASF2, WASHC4, WBP1, WDHD1, WDR13, WDR18, WDR37, WDR44, WDR59, WDR81, WDR82, WLS, WNT10A, WNT10B, WNT16, WNT3A, WWP2, XAB2, XBP1, XKR8, XPO1, XRCC4, XYLT1,
YBX3, YLPM1, YME1L1, YTHDF1, YY1, YY1AP1, ZBED3, ZBTB20, ZBTB25, ZBTB34, ZBTB35, ZBTB38, ZBTB5, ZC3H3, ZC3H7B, ZCCHC17, ZDHHC11, ZDHHC18, ZDHHC23, ZDHHC5, ZDHHC9, ZEB1, ZER1, ZFP3, ZFP36L1,
ZFP36L2, ZFP64, ZFP69B, ZFYVE26, ZIC2, ZMAT3, ZMIZ2, ZMYM6, ZMYND19, ZNF107, ZNF121, ZNF140, ZNF143, ZNF16, ZNF17, ZNF184, ZNF185, ZNF200, ZNF217, ZNF219, ZNF250, ZNF253, ZNF263, ZNF264, ZNF266,
ZNF275, ZNF28, ZNF280B, ZNF280C, ZNF3, ZNF302, ZNF317, ZNF318, ZNF335, ZNF337, ZNF367, ZNF414, ZNF416, ZNF429, ZNF439, ZNF445, ZNF473, ZNF516, ZNF524, ZNF529, ZNF557, ZNF567, ZNF574, ZNF584, ZNF598,
ZNF613, ZNF614, ZNF622, ZNF638, ZNF646, ZNF672, ZNF678, ZNF681, ZNF706, ZNF74, ZNF746, ZNF76, ZNF787, ZNF789, ZNF800, ZNF805, ZNF844, ZNF883, ZNF891, ZNF92, ZNF99, ZNFX1, ZNRF3, ZPR1, ZSCAN20,
ZSCAN29, ZSWIM1, ZSWIM6, ZWINT, ZXDA, ZYG11A, ZYX

Targets supported by PAR-CLIP, qCLASH (7):
ANKRD33B, ANXA5, EEF2, EGR1, FEM1B, MT-ND1, UGCG

Targets supported by qCLASH (7):
RASEF, MT-ND4, ATP6V1H, ZFP36, CCDC50, ZNF70, XRCC6

microRNA: hsa-miR-148b-3p
